# negative regulation of protein catabolic process

Organism: Homo sapiens
Source: Harmonizome dataset GO Biological Process Annotations 2015
Set type: biological process

Any process that stops, prevents, or reduces the frequency, rate or extent of the chemical reactions and pathways resulting in the breakdown of a protein by the destruction of the native, active configuration, with or without the hydrolysis of peptide bonds. (Gene Ontology, GO_0042177)

Genes (107):
PTPN3 MAD2L1 SHH TAF9 ANAPC11 SMAD4 WNT1 BAG6 UBXN1 FYN OPHN1 N4BP1 FBXO5 SNX12 MAD2L2 TLK2 RELA PSMG2 TPR NOS2 BANP CDC16 TRIM40 ZNF207 ANAPC4
UBE2E1 EGFR CST3 SUFU BAG5 SERPINE2 FLNA INS SMAD3 GRIN2C CDK5RAP3 FBXO43 DAB2IP SNX3 GRIN2A RIC1 CSNK2A1 GIPC1 SVIP BUB3 UBE2D1 PRKCG BUB1 AZIN1 MAD1L1
TEX14 BUB1B SERPINB12 CDC26 PML APC ANAPC7 TRIM39 PLK1 WAC FHIT PSMF1 ATM HFE CDC23 MDM4 STIL TIMP2 USP44 AZIN2 DEDD GABARAPL2 CCAR2 ATRAID SF3B3
FURIN CSNK2A2 RGP1 ANAPC1 UBE2C USP14 ANAPC2 FMN2 IL10 AGAP2 MYCBP2 PSEN1 TIMP3 ANAPC10 SIRT2 HSP90AB1 PBK TIMP4 PDCL3 KLHL22 CDC20 PARK7 NRG1 ANAPC5 ANXA2
NELL1 CENPF IRAK3 CDC27 TIMP1 SENP1 TTK

Link: http://amigo.geneontology.org/amigo/term/GO:0042177
